Organism: Rattus norvegicus
Source: Gene Ontology annotations
Aspect: biological process
Evidence codes: ISO sequence orthology

Genes annotated directly (3):
- Cd274 (CD274 molecule): involved in, ISO
- Dapl1 (death associated protein-like 1): involved in, ISO
- Hfe (homeostatic iron regulator): involved in, ISO

Further genes annotated to more specific terms (4):
Slc4a2, Vsir, Socs1, Zbtb7b

GO term: negative regulation of CD8-positive, alpha-beta T cell activation
Any process that stops, prevents or reduces the frequency, rate or extent of CD8-positive, alpha-beta T cell activation.
Identifier: GO:2001186
Parent terms: is a negative regulation of alpha-beta T cell activation; is a regulation of CD8-positive, alpha-beta T cell activation
Regulates: negatively regulates CD8-positive, alpha-beta T cell activation
Child terms with annotated genes: negative regulation of CD8-positive, alpha-beta T cell differentiation (3); negative regulation of CD8-positive, alpha-beta T cell proliferation (2)
